primary methylamine oxidase activity
Rattus norvegicus, Gene Ontology annotations

Catalysis of the reaction: a primary methyl amine + H2O + O2 = an aldehyde + H2O2 + NH4+.

Identifier: GO:0008131
Synonyms: primary-amine:oxygen oxidoreductase (deaminating) activity
Parent terms: is a monoamine oxidase activity
Child terms with annotated genes: L-amino-acid oxidase activity (3); D-amino-acid oxidase activity (2)
Aspect: molecular function
Evidence codes: EXP inferred from experiment; IBA biological aspect of ancestor; IDA direct assay; IEA electronic annotation; IMP mutant phenotype; ISO sequence orthology; ISS sequence or structural similarity

Genes annotated directly (8):
- Aoc1 (amine oxidase, copper containing 1): enables, IEA; IBA; ISO
- Aoc3 (amine oxidase, copper containing 3): enables, IDA PMID:17393059; ISO; ISS PMID:9653080
- Doxl1 (diamine oxidase-like protein 1): enables, IEA; IBA
- Doxl2 (diamine oxidase-like protein 2): enables, IEA; IBA
- Maoa (monoamine oxidase A): enables, IDA PMID:11263670; IDA PMID:11754741; IMP PMID:11754741; IDA PMID:12388421; 6 more
- Maob (monoamine oxidase B): enables, IDA PMID:18424170; IDA PMID:20493079; EXP PMID:4156831; IEA; 2 more
- Svs1 (seminal vesicle secretory protein 1): enables, IEA; IBA
- Vcam1 (vascular cell adhesion molecule 1): enables, IEA; ISO

Genes annotated directly: enables, IEA (4):
Lao1, 4930438A08Rikl, Ppox, Il4i1

Shown not to apply (1):
- Aoc3 : enables, ISO

Further genes annotated to more specific terms (2):
- Dao (D-amino-acid oxidase)
- Ddo (D-aspartate oxidase)
